# 15374877-Table1

Organism: Homo sapiens
Source: Harmonizome dataset GeneSigDB Published Gene Signatures
Set type: PubMedID
Association: gene-PubMedID associations by PubMedID of publication reporting gene signature
Measurement: association by data aggregation

Genes (92):
- GDF10 (growth differentiation factor 10)
- CREB3L2 (cAMP responsive element binding protein 3 like 2)
- AXL (AXL receptor tyrosine kinase)
- PDGFB (platelet derived growth factor subunit B)
- LOX (lysyl oxidase)
- TLE1 (TLE family member 1, transcriptional corepressor)
- CXCR4 (C-X-C motif chemokine receptor 4)
- ITM2A (integral membrane protein 2A)
- INSR (insulin receptor)
- PLCG2 (phospholipase C gamma 2)
- COL5A1 (collagen type V alpha 1 chain)
- RASSF2 (Ras association domain family member 2)
- PTPRR (protein tyrosine phosphatase receptor type R)
- VEGFC (vascular endothelial growth factor C)
- CASK (calcium/calmodulin dependent serine protein kinase)
- CDH2 (cadherin 2)
- ZHX2 (zinc fingers and homeoboxes 2)
- RHOBTB1 (Rho related BTB domain containing 1)
- EPOR (erythropoietin receptor)
- VLDLR (very low density lipoprotein receptor)
- ZBTB1 (zinc finger and BTB domain containing 1)
- LOXL2 (lysyl oxidase like 2)
- PELI2 (pellino E3 ubiquitin protein ligase family member 2)
- ITPR2 (inositol 1,4,5-trisphosphate receptor type 2)
- PPARG (peroxisome proliferator activated receptor gamma)
- MEF2A (myocyte enhancer factor 2A)
- TNFRSF10B (TNF receptor superfamily member 10b)
- ANGPTL4 (angiopoietin like 4)
- INHBE (inhibin subunit beta E)
- AK4 (adenylate kinase 4)
- RLN1 (relaxin 1)
- EGLN3 (egl-9 family hypoxia inducible factor 3)
- OPN3 (opsin 3)
- LIMS1 (LIM zinc finger domain containing 1)
- ADM (adrenomedullin)
- RRAS (RAS related)
- SHOX2 (SHOX homeobox 2)
- ERO1A (endoplasmic reticulum oxidoreductase 1 alpha)
- GADD45B (growth arrest and DNA damage inducible beta)
- SPECC1L (sperm antigen with calponin homology and coiled-coil domains 1 like)
- PTPRF (protein tyrosine phosphatase receptor type F)
- TCF7L1 (transcription factor 7 like 1)
- LEPROT (leptin receptor overlapping transcript)
- COL1A2 (collagen type I alpha 2 chain)
- STC1 (stanniocalcin 1)
- ZNF292 (zinc finger protein 292)
- STC2 (stanniocalcin 2)
- EGLN1 (egl-9 family hypoxia inducible factor 1)
- CUBN (cubilin)
- PLOD2 (procollagen-lysine,2-oxoglutarate 5-dioxygenase 2)
- NOTCH4 (notch receptor 4)
- HES1 (hes family bHLH transcription factor 1)
- CX3CL1 (C-X3-C motif chemokine ligand 1)
- MAFF (MAF bZIP transcription factor F)
- TRIO (trio Rho guanine nucleotide exchange factor)
- COL18A1 (collagen type XVIII alpha 1 chain)
- PTPRB (protein tyrosine phosphatase receptor type B)
- PTGS1 (prostaglandin-endoperoxide synthase 1)
- WASF2 (WASP family member 2)
- HIF3A (hypoxia inducible factor 3 subunit alpha)
- PGF (placental growth factor)
- SIRT3 (sirtuin 3)
- NPR1 (natriuretic peptide receptor 1)
- CDKN1C (cyclin dependent kinase inhibitor 1C)
- TXNIP (thioredoxin interacting protein)
- CCNG2 (cyclin G2)
- MXI1 (MAX interactor 1, dimerization protein)
- P4HA2 (prolyl 4-hydroxylase subunit alpha 2)
- DUSP6 (dual specificity phosphatase 6)
- GRK5 (G protein-coupled receptor kinase 5)
- TNFRSF14 (TNF receptor superfamily member 14)
- COL9A1 (collagen type IX alpha 1 chain)
- COL4A1 (collagen type IV alpha 1 chain)
- NFATC4 (nuclear factor of activated T cells 4)
- ENPP1 (ectonucleotide pyrophosphatase/phosphodiesterase 1)
- BCL6 (BCL6 transcription repressor)
- NPAS2 (neuronal PAS domain protein 2)
- PTGIS (prostaglandin I2 synthase)
- PAM (peptidylglycine alpha-amidating monooxygenase)
- GABRP (gamma-aminobutyric acid type A receptor subunit pi)
- RGS3 (regulator of G protein signaling 3)
- IGFBP3 (insulin like growth factor binding protein 3)
- ACVR1B (activin A receptor type 1B)
- SOX4 (SRY-box transcription factor 4)
- EDN1 (endothelin 1)
- COL4A2 (collagen type IV alpha 2 chain)
- SMAD6 (SMAD family member 6)
- FKBP9 (FKBP prolyl isomerase 9)
- HIVEP2 (HIVEP zinc finger 2)
- NDRG1 (N-myc downstream regulated 1)
- RPS6KA2 (ribosomal protein S6 kinase A2)
- PLOD1 (procollagen-lysine,2-oxoglutarate 5-dioxygenase 1)

Study: PMID:15374877
Link: http://genesigdb.org/genesigdb/signaturedetail.jsp?signatureId=15374877-Table1
